Organism: Rattus norvegicus
Source: Gene Ontology annotations
Aspect: molecular function
Evidence codes: IDA direct assay; IEA electronic annotation; ISO sequence orthology

Genes annotated directly (3):
- Mgam2 (maltase-glucoamylase 2): enables, IEA
- Mgam (maltase-glucoamylase): enables, IEA
- Si (sucrase-isomaltase): enables, IDA PMID:27480812; IEA; ISO

GO term: sucrose alpha-glucosidase activity
Catalysis of the reaction: sucrose + H2O = alpha-D-glucose + beta-D-fructose.
Identifier: GO:0004575
Synonyms: sucrose alpha-D-glucohydrolase activity
Parent terms: is a beta-fructofuranosidase activity; is a alpha-glucosidase activity
